TG(20:0/20:4(5Z,8Z,11Z,14Z)/20:1(11Z))
Homo sapiens, Harmonizome dataset HMDB Metabolites of Enzymes

Link: http://www.hmdb.ca/metabolites/HMDB45978
Set type: metabolite
Association: protein-metabolite associations by manual literature curation
Measurement: association by literature curation

Genes (34):
- APOE (apolipoprotein E)
- LIPE (lipase E, hormone sensitive type)
- APOA1 (apolipoprotein A1)
- P4HB (prolyl 4-hydroxylase subunit beta)
- PNLIPRP1 (pancreatic lipase related protein 1)
- CD36 (CD36 molecule (CD36 blood group))
- LPL (lipoprotein lipase)
- LIPG (lipase G, endothelial type)
- LIPC (lipase C, hepatic type)
- APOC3 (apolipoprotein C3)
- MOGAT1 (monoacylglycerol O-acyltransferase 1)
- CETP (cholesteryl ester transfer protein)
- CES1 (carboxylesterase 1)
- DGAT1 (diacylglycerol O-acyltransferase 1)
- APOB (apolipoprotein B)
- PNLIP (pancreatic lipase)
- CEL (carboxyl ester lipase)
- DGAT2 (diacylglycerol O-acyltransferase 2)
- PNLIPRP2 (pancreatic lipase related protein 2 (gene/pseudogene))
- MOGAT3 (monoacylglycerol O-acyltransferase 3)
- MTTP (microsomal triglyceride transfer protein)
- MOGAT2 (monoacylglycerol O-acyltransferase 2)
- PLB1 (phospholipase B1)
- APOA5 (apolipoprotein A5)
- SLC27A1 (solute carrier family 27 member 1)
- CPT2 (carnitine palmitoyltransferase 2)
- LIPA (lipase A, lysosomal acid type)
- CPT1B (carnitine palmitoyltransferase 1B)
- MGLL (monoglyceride lipase)
- CPT1A (carnitine palmitoyltransferase 1A)
- PNPLA3 (patatin like domain 3, 1-acylglycerol-3-phosphate O-acyltransferase)
- APOA4 (apolipoprotein A4)
- LIPF (lipase F, gastric type)
- PNPLA4 (patatin like domain 4, phospholipase and triacylglycerol lipase)
